PMC8291445-nwz006 Supplemental file.docx-5-PRPF4B PRPF4B
Homo sapiens, Enrichr library Rummagene kinases

Study: PMC8291445
Set type: gene sets mined from supplementary tables of open-access papers
Resource: https://rummagene.com/

Genes (37):
SMC1A, RAD21, SI, RBBP4, PTCH1, SCARB1, RUNX1, RYR1, RNF213, SRSF2, RIMS1, SEMA4A, SMG1, PTPRT, RYR3, SCML2, SLC39A5, SCN1A, SCAF8, SMC3, SPEG, SHC1, PSME4, STRN, PTPRN,
STAG2, SETBP1, PTPN11, RFC3, SEMA3A, STC2, PRPF8, SPEN, SLC12A3, SHROOM2, RUNX1T1, SF3B1
